miR-802 (seed CAGUAAC)
Homo sapiens, TargetScanHuman 8.0

Members: hsa-miR-802 UCAGUAACAAAGAUUCAUCCUUGU

Method: default predictions from seed matches in 3' UTRs; a lower score predicts stronger repression

Cumulative weighted context++ score -0.4 or lower (29):
- DDX4 (DEAD-box helicase 4)
- DIPK2A (divergent protein kinase domain 2A)
- FOS (Fos proto-oncogene, AP-1 transcription factor subunit)
- HIBCH (3-hydroxyisobutyryl-CoA hydrolase)
- IL7 (interleukin 7)
- KHDRBS1 (KH RNA binding domain containing, signal transduction associated 1)
- LCP1 (lymphocyte cytosolic protein 1)
- LPXN (leupaxin)
- MAP3K20 (mitogen-activated protein kinase kinase kinase 20)
- MSI1 (musashi RNA binding protein 1)
- MTMR9 (myotubularin related protein 9)
- NEURL4 (neuralized E3 ubiquitin protein ligase 4)
- NUS1 (NUS1 dehydrodolichyl diphosphate synthase subunit)
- PCNP (PEST proteolytic signal containing nuclear protein)
- PSMD2 (proteasome 26S subunit ubiquitin receptor, non-ATPase 2)
- PTCH1 (patched 1)
- RABGEF1 (RAB guanine nucleotide exchange factor 1)
- RAN (RAN, member RAS oncogene family)
- RBM6 (RNA binding motif protein 6)
- RWDD4 (RWD domain containing 4)
- SCG2 (secretogranin II)
- SDHD (succinate dehydrogenase complex subunit D)
- SMIM14 (small integral membrane protein 14)
- SREK1 (splicing regulatory glutamic acid and lysine rich protein 1)
- TCIM (transcriptional and immune response regulator)
- TFRC (transferrin receptor)
- TMED9 (transmembrane p24 trafficking protein 9)
- XKRX (XK related X-linked)
- ZNF597 (zinc finger protein 597)

Score from -0.4 to -0.2 (111):
- ACBD3 (acyl-CoA binding domain containing 3)
- ACO1 (aconitase 1)
- ACVR1C (activin A receptor type 1C)
- AFTPH (aftiphilin)
- AGFG1 (ArfGAP with FG repeats 1)
- ARID1A (AT-rich interaction domain 1A)
- ARID2 (AT-rich interaction domain 2)
- ATP1B3 (ATPase Na+/K+ transporting subunit beta 3)
- ATP6V1C1 (ATPase H+ transporting V1 subunit C1)
- BCAP29 (B cell receptor associated protein 29)
- BPNT2 (3'(2'), 5'-bisphosphate nucleotidase 2)
- BTBD7 (BTB domain containing 7)
- BTF3 (basic transcription factor 3)
- CA10 (carbonic anhydrase 10 (inactive))
- CASC3 (CASC3 exon junction complex subunit)
- CDH11 (cadherin 11)
- CDK19 (cyclin dependent kinase 19)
- CDV3 (CDV3 homolog)
- CEP63 (centrosomal protein 63)
- CLCN4 (Cl-/H+ antiporter 4)
- CSDE1 (cold shock domain containing E1)
- CSNK2A1 (casein kinase 2 alpha 1)
- CTBP2 (C-terminal binding protein 2)
- CTDSPL2 (CTD small phosphatase like 2)
- DDIT4 (DNA damage inducible transcript 4)
- DEPDC1B (DEP domain containing 1B)
- DNAJB4 (DnaJ heat shock protein family (Hsp40) member B4)
- DNM1L (dynamin 1L)
- DPYSL2 (dihydropyrimidinase like 2)
- DRGX (dorsal root ganglia homeobox)
- EFNB2 (ephrin B2)
- EPCIP (exosomal polycystin 1 interacting protein)
- EPM2AIP1 (EPM2A interacting protein 1)
- ERC1 (ELKS/RAB6-interacting/CAST family member 1)
- EVI5 (ecotropic viral integration site 5)
- FABP2 (fatty acid binding protein 2)
- FBXL14 (F-box and leucine rich repeat protein 14)
- G3BP2 (G3BP stress granule assembly factor 2)
- GOPC (golgi associated PDZ and coiled-coil motif containing)
- GPR37 (G protein-coupled receptor 37)
- HNF1B (HNF1 homeobox B)
- HNRNPA3 (heterogeneous nuclear ribonucleoprotein A3)
- HSPD1 (heat shock protein family D (Hsp60) member 1)
- IDE (insulin degrading enzyme)
- IREB2 (iron responsive element binding protein 2)
- KLF7 (KLF transcription factor 7)
- KLHL23 (kelch like family member 23)
- LIPG (lipase G, endothelial type)
- LPCAT2 (lysophosphatidylcholine acyltransferase 2)
- LRRTM3 (leucine rich repeat transmembrane neuronal 3)
- LSM14B (LSM family member 14B)
- LUC7L3 (LUC7 like 3 pre-mRNA splicing factor)
- MARCKS (myristoylated alanine rich protein kinase C substrate)
- MAT2B (methionine adenosyltransferase 2 non-catalytic beta subunit)
- MATR3 (matrin 3)
- MBNL2 (muscleblind like splicing regulator 2)
- MEIOC (meiosis specific with coiled-coil domain)
- MELK (maternal embryonic leucine zipper kinase)
- MFSD1 (major facilitator superfamily domain containing 1)
- MIER3 (MIER family member 3)
- NBEAL1 (neurobeachin like 1)
- NDUFB6 (NADH:ubiquinone oxidoreductase subunit B6)
- NETO2 (neuropilin and tolloid like 2)
- NFIB (nuclear factor I B)
- NKRF (NFKB repressing factor)
- NMT2 (N-myristoyltransferase 2)
- PCSK5 (proprotein convertase subtilisin/kexin type 5)
- PDE7A (phosphodiesterase 7A)
- PLEKHA5 (pleckstrin homology domain containing A5)
- PRKAA1 (protein kinase AMP-activated catalytic subunit alpha 1)
- PTPRG (protein tyrosine phosphatase receptor type G)
- RANBP6 (RAN binding protein 6)
- RCAN1 (regulator of calcineurin 1)
- RFXAP (regulatory factor X associated protein)
- RHOA (ras homolog family member A)
- ROS1 (ROS proto-oncogene 1, receptor tyrosine kinase)
- RRBP1 (ribosome binding protein 1)
- RSPH10B (radial spoke head 10 homolog B)
- RTTN (rotatin)
- SCAMP1 (secretory carrier membrane protein 1)
- SDC2 (syndecan 2)
- SDC4 (syndecan 4)
- SLC30A9 (solute carrier family 30 member 9)
- SLC35F1 (solute carrier family 35 member F1)
- SMTNL2 (smoothelin like 2)
- SOAT1 (sterol O-acyltransferase 1)
- SOCS5 (suppressor of cytokine signaling 5)
- SOWAHC (sosondowah ankyrin repeat domain family member C)
- SRSF9 (serine and arginine rich splicing factor 9)
- STAT1 (signal transducer and activator of transcription 1)
- STOX2 (storkhead box 2)
- STRN3 (striatin 3)
- STT3B (STT3 oligosaccharyltransferase complex catalytic subunit B)
- TAB3 (TGF-beta activated kinase 1 (MAP3K7) binding protein 3)
- TARDBP (TAR DNA binding protein)
- TBC1D23 (TBC1 domain family member 23)
- TCF7L2 (transcription factor 7 like 2)
- TGIF1 (TGFB induced factor homeobox 1)
- TMED8 (transmembrane p24 trafficking protein family member 8)
- TRAF3 (TNF receptor associated factor 3)
- TSHZ3 (teashirt zinc finger homeobox 3)
- UBE2E1 (ubiquitin conjugating enzyme E2 E1)
- UBE2M (ubiquitin conjugating enzyme E2 M)
- UBR7 (ubiquitin protein ligase E3 component n-recognin 7)
- USP1 (ubiquitin specific peptidase 1)
- USP44 (ubiquitin specific peptidase 44)
- WBP11 (WW domain binding protein 11)
- ZNF432 (zinc finger protein 432)
- ZNF516 (zinc finger protein 516)
- ZNF521 (zinc finger protein 521)
- ZNF638 (zinc finger protein 638)

Score weaker than -0.2, or not scored (251):
ABAT, ABI2, AFF3, AGO3, AHCYL2, AP5M1, APBB2, APC, APOC4, ARGLU1, ARHGEF12, ARMC8, ARRDC3, ARVCF, ASAP1, ATF2, ATXN1, ATXN7L3, BCAS3, BCL2L11, BIRC6, BMI1, BOD1L1, BRD3, C1orf198,
C1orf52, C8orf58, CAB39, CACNA1I, CCDC6, CCND2, CDC73, CDK14, CELF2, CHD2, CLCN3, CLMN, CLYBL, CNOT2, CNST, COMMD3-BMI1, CPEB3, CPEB4, CPM, CREBBP, CREBRF, CRKL, CTC-432M15.3, CYRIB, DCLK1,
DCTN4, DCUN1D3, DDHD1, DDX3X, DLEU1, DNAAF9, DOCK2, DSCAM, DST, DSTYK, EDEM3, EDIL3, EPAS1, EPHA5, ERMP1, ERP44, EXOC7, EXOC8, EXT1, FAIM2, FAT1, FBN2, FBXO21, FGF5, FHIP2A,
FLOT2, FLRT3, FOXN3, FOXP1, FRK, FRMD4A, FZD1, FZD5, G3BP1, GABPA, GFPT1, GID4, GLG1, GLIPR1, GLUL, GMPS, GNA13, GPC4, GSK3B, GUCY1A2, HECW2, HEG1, HHIP, HIPK1, HIVEP1,
HNRNPUL1, IKZF2, IL10, IMMT, IPO5, ITGB3BP, JAKMIP2, JMJD1C, KCNB1, KCTD16, KDM5A, KIAA1549L, KLHL36, KMT2A, LGSN, LIN54, LRRC28, MAP3K2, MAP7, MAPK6, MARCHF10, MBD5, MBNL1, MCMBP, MED13L,
MEF2C, MEGF11, MEX3B, MICAL2, MMAA, MYCL, MYLIP, MYO9A, NABP1, NAV1, NEGR1, NLN, NMNAT2, NR3C2, NRIP1, NRK, NSD1, NSD3, NT5C1A, OAZ2, ONECUT2, PAFAH1B1, PAN3, PANK1, PAWR,
PBRM1, PCGF3, PDE4D, PEAK1, PELI2, PGM2L1, PIGK, PIGM, PIK3C2B, PIP4K2B, PLCL1, PNPLA8, PODXL, POLR1C, POU2F1, PPP3CA, PRICKLE2, PRKAR1A, PSMB5, PSMD1, PTGR3, PTPN21, QKI, QTMAN, RAPGEF6,
RARA, RBFOX2, RBM24, RBM7, RNF19B, RORA, RYBP, SAMD4A, SAMHD1, SC5D, SCN1A, SCRT1, SELENOI, SESN3, SETD2, SHB, SHISA9, SIX4, SLC2A1, SLC30A8, SLC33A1, SLC5A3, SLC9A6, SLC9A7, SMARCA5,
SMARCE1, SOX6, SPTLC2, SRPK2, SRRD, STX16, SYNGR1, SYNJ2BP, TAOK3, TBC1D12, TBL2, TDRD15, TET3, TFCP2L1, THTPA, TLK2, TMEM129, TMEM237, TMEM25, TMX1, TNFRSF8, TOB1, TOR1B, TRERF1, TRPM7,
TSHZ2, UBE2E2, UBE2W, UBN2, UBR1, UFD1, USF3, USP46, VTI1B, WDR82, WEE1, WWTR1, YOD1, YTHDC2, YWHAE, ZBTB10, ZCCHC24, ZEB1, ZFHX3, ZFHX4, ZFP69B, ZFYVE9, ZMYM2, ZMYND11, ZNF322,
ZSCAN12
